Relations of Homo sapiens SGK1 in curated interaction databases, through Pathway Commons

SGK1 interacts with AKT1S1 (BioGRID) [PMID 18570873]; APEX1 (BIND) [PMID 15674341]; ARL5B (IntAct/BioGRID) [PMID 26186194, 28514442]; ASPG (BioGRID) [PMID 21063096]; ATF2 (BIND) [PMID 15546613]; ATP5F1D (IntAct) [PMID 17353931]; BRAF (HPRD) [PMID 10869359]; CAMKK1 (HPRD) [PMID 12628440]; CAMKK2 (BioGRID) [PMID 12628440]; CARHSP1 (BioGRID) [PMID 15910284]; CBR3 (IntAct) [PMID 17353931]; CD40 (IntAct/BioGRID) [PMID 17353931]; CDC20 (BioGRID) [PMID 36736316]; CDC37 (IntAct/BioGRID) [PMID 17353931]; CDKN1B (BioGRID) [PMID 18570873]; CETN3 (IntAct/BioGRID) [PMID 32296183]; COMMD1 (BioGRID) [PMID 20237237]; CREB1 (IntAct/HPRD) [PMID 15733869]; CS (IntAct) [PMID 17353931]; CTNNB1 (BIND) [PMID 15735679]; DDX5 (BIND) [PMID 15660129]; DDX6 (IntAct) [PMID 17353931]; E2F1 (BIND) [PMID 11799066, 11799067]; E2F4 (BIND) [PMID 11799066, 11799067, 15525513, 15782160]; ECH1 (IntAct/BioGRID) [PMID 32707033].
SGK1 interacts with EIF3F (IntAct) [PMID 17353931]; EIF3I (IntAct) [PMID 17353931]; ELAVL1 (BioGRID) [PMID 19322201]; EP300 (BIND) [PMID 11314031]; EZR (IntAct) [PMID 17353931]; FAM98B (IntAct) [PMID 17353931]; FANCA (BioGRID) [PMID 14499622]; FKBP5 (IntAct/BioGRID) [PMID 26186194, 28514442, 33961781]; FOXO3 (HPRD) [PMID 11154281]; FSCN1 (IntAct) [PMID 17353931]; GADD45G (IntAct/BioGRID) [PMID 21988832]; GANAB (IntAct) [PMID 17353931]; GAPDH (IntAct) [PMID 17353931]; GDI2 (IntAct) [PMID 17353931]; GSK3A (HPRD) [PMID 16543730]; GSK3B (HPRD) [PMID 16543730]; H4C1 (BIND) [PMID 15688035]; H4C11 (BIND) [PMID 15688035]; H4C12 (BIND) [PMID 15688035]; H4C13 (BIND) [PMID 15688035]; H4C14 (BIND) [PMID 15688035]; H4C15 (BIND) [PMID 15688035]; H4C16 (BIND) [PMID 15688035]; H4C2 (BIND) [PMID 15688035]; H4C3 (BIND) [PMID 15688035].
SGK1 interacts with H4C4 (BIND) [PMID 15688035]; H4C5 (BIND) [PMID 15688035]; H4C6 (BIND) [PMID 15688035]; H4C8 (BIND) [PMID 15688035]; H4C9 (BIND) [PMID 15688035]; HDAC1 (BIND) [PMID 15674334]; HNF4A (BIND) [PMID 14988562]; HNRNPL (IntAct) [PMID 17353931]; HNRNPM (IntAct) [PMID 17353931]; HRAS (IntAct/BioGRID) [PMID 28514442]; HSP90AA1 (BioGRID) [PMID 22939624]; HSP90AB1 (IntAct) [PMID 22939624]; HSPA4 (BioGRID) [PMID 16895519]; HYOU1 (IntAct) [PMID 17353931]; IARS1 (BioGRID) [PMID 17353931]; IKBKG (IntAct/BioGRID) [PMID 20098747]; IPO4 (IntAct) [PMID 17353931]; JUN (BIND) [PMID 15546613]; KCNJ1 (HPRD) [PMID 12684516]; KDM5A (BIND) [PMID 15949438]; KPNA2 (BioGRID/HPRD) [PMID 12631736]; LETM1 (IntAct) [PMID 17353931]; LRPAP1 (IntAct/BioGRID) [PMID 30021884]; LTF (IntAct/BioGRID) [PMID 17353931]; MAGEA1 (IntAct/BioGRID) [PMID 20368287].
SGK1 interacts with MAL2 (IntAct/BioGRID) [PMID 32296183]; MAPK7 (BioGRID/HPRD) [PMID 11254654]; MAPKAP1 (BioGRID) [PMID 28264193]; MAPT (IntAct/BioGRID) [PMID 15650334, 16982696, 17512525]; MARCKS (IntAct) [PMID 17353931]; MED1 (BIND) [PMID 15989967]; MED21 (BIND) [PMID 15989967]; MITF (BIND) [PMID 15716956]; MLLT3 (BioGRID) [PMID 17332896]; MOB1A (IntAct) [PMID 17353931]; MTOR (IntAct/BioGRID) [PMID 18570873, 27451907]; MYC (BIND) [PMID 15856024]; MYH1 (IntAct) [PMID 17353931]; MYH14 (BioGRID) [PMID 26186194]; NASP (IntAct) [PMID 17353931]; NDRG1 (BioGRID) [PMID 19402821]; NDRG4 (IntAct/BioGRID) [PMID 32296183]; NEDD4 (BioGRID/HPRD) [PMID 11696533, 12729930, 19953087, 20730100]; NEDD4L (BioGRID/HPRD) [PMID 12729930, 16006511, 16716084, 19917253, 20525693, 20730100 and 1 more]; NEK6 (HPRD) [PMID 10191262]; NHERF2 (BioGRID/HPRD) [PMID 11751930, 12387817]; OLA1 (IntAct) [PMID 17353931]; PA2G4 (IntAct/BioGRID) [PMID 17353931]; PABPC1 (IntAct) [PMID 17353931]; PAICS (IntAct) [PMID 17353931].
SGK1 interacts with PAX3 (BIND) [PMID 15688035]; PCCA (BioGRID) [PMID 26186194]; PDK1 (BioGRID) [PMID 17314099]; PDK2 (HPRD) [PMID 10191262]; PDPK1 (IntAct/BioGRID/HPRD) [PMID 10357815, 12387817, 17314099, 17916563]; PFAS (IntAct) [PMID 17353931]; PIGR (IntAct/BioGRID) [PMID 17353931]; PIK3CA (BioGRID) [PMID 10357815]; PIN1 (BioGRID) [PMID 25667458]; PIP (IntAct) [PMID 17353931]; POLR2A (BIND/IntAct) [PMID 15899964, 27451907]; POLRMT (BIND) [PMID 16079853]; PPIA (BioGRID) [PMID 17353931]; PPIAL4D (IntAct) [PMID 17353931]; PPP2CA (BioGRID) [PMID 10357815]; PSMA6 (IntAct) [PMID 17353931]; PSMD6 (IntAct) [PMID 17353931]; RABAC1 (IntAct/BioGRID) [PMID 21988832]; RAF1 (BioGRID) [PMID 19380724, 20947508]; RAP2A (BioGRID) [PMID 26186194]; RB1 (BIND) [PMID 15716956, 15949438]; RBL2 (BIND) [PMID 15525513, 15949438]; RHOBTB1 (BIND) [PMID 15949438]; RICTOR (BioGRID) [PMID 20832730]; RPL3 (IntAct) [PMID 17353931].
SGK1 interacts with RPS3A (IntAct) [PMID 17353931]; RPTOR (BioGRID) [PMID 18570873]; SCNN1B (BioGRID) [PMID 20237237]; SF3B2 (IntAct) [PMID 17353931]; SLC1A3 (HPRD) [PMID 12911626]; SMARCA4 (BIND) [PMID 15780937]; SP1 (BIND) [PMID 11314031, 15674334]; SP3 (BIND) [PMID 11314031]; STUB1 (BioGRID) [PMID 16895519, 20947508]; SYVN1 (BioGRID) [PMID 20947508]; TAF1 (BIND) [PMID 15899964]; TAF4B (BIND) [PMID 15601843]; TMEM184C (IntAct/BioGRID) [PMID 21988832]; TP53 (BIND) [PMID 15660129, 15674334, 15856012, 15989967, 16009130]; TP63 (BIND) [PMID 15856012]; TP73 (BIND) [PMID 15856012, 15893728]; TRIM25 (BioGRID) [PMID 29117863]; TSC2 (IntAct) [PMID 27451907]; TSC22D3 (BioGRID) [PMID 19380724, 20947508]; TUFM (IntAct/BioGRID) [PMID 17353931]; UBC (BioGRID) [PMID 23314748]; VARS1 (IntAct) [PMID 17353931]; VCP (IntAct/BioGRID) [PMID 17353931]; WNK1 (BioGRID) [PMID 16006511, 20525693]; WNK2 (BioGRID) [PMID 20525693].
SGK1 interacts with WNK4 (BioGRID) [PMID 20525693]; YWHAQ (BioGRID) [PMID 15650334]; YWHAZ (BioGRID) [PMID 15650334]; ZBTB17 (BIND) [PMID 15856024, 16142238].
SGK1 is in a complex with MAPT (CORUM) [PMID 15650334]; YWHAQ (CORUM) [PMID 15650334].